Organism: Sus scrofa
Source: Gene Ontology annotations
Aspect: molecular function
Evidence codes: IBA biological aspect of ancestor; IEA electronic annotation

Genes annotated directly (1):
- BLVRB (biliverdin reductase B): enables, IEA; IBA

GO term: riboflavin reductase (NADPH) activity
Catalysis of the reaction: reduced riboflavin + NADP+ = riboflavin + NADPH + 2 H+.
Identifier: GO:0042602
Synonyms: NADPH-riboflavin oxidoreductase activity
Parent terms: is a riboflavin reductase [NAD(P)H] activity
